Sall4 (spalt like transcription factor 4)
Mus musculus, ChIP-Atlas target genes

Method: ChIP-seq peaks within 1 kb of the transcription start site, averaged over public experiments; at most 1,000 genes are listed

Genes ranked by mean peak score (1000):
Tepsin, Ndufaf8, Sharpin, Maf1, Sp2, Atp5f1b, Mis12, Derl2, Rfx1, Arrdc4, Ube2c, Ankrd54, Cnot3, Recql, Golt1b, Calm3, Sumo2, Anp32a, Flad1, Rnf5, Ung, Hnrnpc, G3bp1, Cdk2ap2, Prkaca,
Osbp, Traf2, Dolpp1, H2bc7, H2ac7, Katnb1, Tnrc6b, Dnm2, Cnot1, Nlk, Tprn, Abhd2, Tom1, Zswim4, Bmal1, Fdft1, Gm5165, Akap8l, Paip2b, Nfatc2ip, Glrx5, Ska2, Prr11, Smim8, 6430571L13Rik,
Evi5l, Rrbp1, Kif1b, Hmgcs1, Opa3, Sumo3, Pgk1, Efnb2, Zfp687, Slc39a3, Gm51425, Zfp869, Dmxl2, Gatad2a, Wwp1, Ttbk2, Sfi1, Ap2a1, Eif2ak3, Zbtb14, Sp1, Ppp6r3, Nudt2, Kif24, Top2a,
Get4, Ankhd1, Pan2, Cic, Arhgap12, Srm, Ryk, Got1, Rab5b, Khsrp, Hltf, Adam23, Tmem94, Stip1, Slc46a3, Zfp972, Oasl1, Dgcr8, Mboat2, Zfp689, Klhdc10, Rbm27, Ngdn, Ensa, Phyhipl,
Sspn, Actl6a, Slc68a2, Cdr2, Ivd, Sdf2l1, Lrch4, Asxl2, Qrich1, Alyref2, Ubxn2a, Ap3m2, Kansl2, Anp32e, Cutc, Cox15, Pgd, Akr1e1, Tpcn1, Drc10, Gltp, Zfp691, Camta1, Kat6b, Ncdn,
AU040320, Gpr108, Hnrnpl, Zfp961, Tcerg1, H2-L, H2-D1, Asmt, Pradc1, Cct7, Ccdc88a, Zfyve21, Xrcc3, Fkbp8, Elavl1, Lca5, Chlsn, Jpt2, Umad1, Rpa3, Gas2, Fancf, Tada2a, Kpnb1, Cyb5a,
Tedc1, Rab40c, Prkcz, Golph3l, Grin2d, Iqch, Aagab, Tmx2, Med19, Baz1b, Bcas3, Tex101, Isoc2b, Mrpl45, Dcaf11, Hnrnpr, Herc2, Arid4a, Tcf19, Cchcr1, Tdrkh, Nr5a2, Dazap1, Trim45, Tmem218,
Ccdc66, Ube3c, Dcun1d4, Osbpl9, Pdk2, Igsf9b, Ticrr, Os9, Pabpn1, Jpt1, Flywch1, Spsb3, Nubp2, Rab4b, H2bc15, H2ac15, Cnnm3, Zfp68, Hmgcr, Cimip3, Foxk2, Lypd10, Ogfod1, Nudt21, Gls,
Nfix, Gna13, Arhgap32, Tmpo, Zswim3, Acot8, Ift140, Cramp1, Tpk1, Slc6a6, Gpr132, Kansl1, Cep68, Copz1, Med24, Faap24, Fam117a, Eif5, Cry1, Drosha, 6030458C11Rik, Tars2, Ppp4r2, Ppwd1, Dcun1d1,
Cenpk, Rnf13, Manf, H2ac19, H2ac18, Psph, Poc5, Cyth2, Cct6a, Spag7, Kmt5c, Myh10, Tom1l2, Drc3, Ciart, Dynll1, Maco1, Fbh1, Ankrd16, H2bc12, H2ac12, Foxo1, Tex14, Cep41, Rab3a,
Ficd, Tcte3, Dynlt2a2, Dynlt2a3, Ermard, Jup, Canx, Gm12258, Supt4a, Mtmr4, Rnd1, Ptcd1, Cpsf4, Gm6712, Hbp1, Ybx1, Thumpd2, Mtss1, Crebrf, Prkag2, Atp5mc1, Trappc6a, Bloc1s3, Ube3d, Smurf1,
Ppm1b, H2bc14, Ankrd39, Fryl, Trim33, Ikbip, Apaf1, Pxmp4, Nfe2l1, Ugcg, Incenp, Mtf2, Ss18l2, Zfp960, Hint2, Snx32, Rnf130, Cbx5, Dclk2, Smad5, Tmem160, Terf1, Tuba3a, Rdm1, Cnpy3,
Ruvbl2, Gys1, Sarnp, Ormdl2, Creb3l2, Ppm1e, Pimreg, Txnip, Zfp574, Zmym5, Ypel2, H13, Tspan33, Per2, Nucb2, Hspa5, Sptlc2, Gtf2i, Mtrnr2l7, Gatad2b, Wdr62, Stt3a, Maz, Fam76b, Cep57,
Wbp1l, Tubg2, Hif1a, Gas2l3, Lsm4, Spryd3, Kdm4a, Pard6b, Ermardl1, Kctd9, Cdca2, Lamtor4, Ermardl2, Rtraf, Hsf2, Dcaf7, Tubb4b, Slc25a42, Vcp, Ark2n, Cdca8, Airim, Tomm40, Etv5, Proser2,
Coq8a, Ubald2, Zdhhc5, Rtn4, Nol6, Igf1r, Spg21, Cops3, Rnf181, Ibtk, Dip2c, Nos1ap, Cwc22, Zfp654, Cggbp1, Map1lc3b, Marchf2, H4f16, Maea, Ptar1, Aktip, Ube2e2, Hacd1, Aars1, Tfcp2,
Kmt5a, Rabgap1l, Hjurp, A730008H23Rik, Usf2, Tbcb, Polr2i, C2cd5, Prkca, Gbf1, Bbx, Ubxn6, Stk40, Srek1, Hdgfl2, Eri3, Dnaaf3, Ttc41, Hsp90b1, Urb2, Taf5l, Smco2, H2bc4, H2ac6, Xab2,
Pet100, Arpc2, Tcf4, Hykk, Ruvbl1, Kdm4b, Xpr1, Acot2, Myh14, Mvk, Mmab, Rbks, Babam2, Rrp9, Parp3, Pgp, Hspe1, Hspd1, Haus6, AB124611, Tmbim6, Swsap1, Cdk5rap3, Ankzf1, Fbxl3,
Anapc5, Tcta, Rhoa, H2-T24, Gnaz, Klhl25, Klf5, Scai, Gpr25, Elavl2, Acot4, Stat5b, Ccnl2, Smoc1, Auts2, Tm7sf3, Acyp1, Prickle1, Sack1d, Stk38, Ccdc61, Kmt2c, Msmo1, Sun1, Tcp1,
Mrpl18, Rcl1, Phf7, Bap1, Atp5f1e, Zfp395, Pura, Ccm2, Klf6, Immp1l, Elp4, Zbtb5, Stard4, Kank3, H2bc24, H2bc23, H2ac24, H2ac23, Xpo1, Brip1, Aatf, Zbtb3, Zdhhc16, Nid2, Exosc1,
Ptbp3, Oscp1, Dlgap1, Rplp0, Zcchc14, Fxn, Far1, Pold4, Asf1b, Mycl, Hinfp, Lztfl1, Phpt1, Ptpdc1, Mpv17l2, Rassf7, Tsacc, Cct3, C2cd4a, Mib2, Plag1, Pank2, Mindy2, Thap1, Ctcf,
Chchd2, Marchf3, Suz12, Tesk2, Srpra, Foxred1, Cyp2u1, Leng1, Fam168b, Ttf2, Hnrnpab, Cep63, Anapc13, P4hb, Grk6, Coq7, Lrfn3, Fmnl3, Elmo2, Iars1, Hook1, Zfp775, Ttc28, Cep192, Eapp,
Rogdi, Nfasc, Usf3, Slc4a2, Hycc1, Stard7, Smarca4, Rbm46, Scamp5, Pcyox1l, Psmb3, Taok1, Sfxn5, Araf, Iffo1, Fam76a, Dipk1b, Tektl1, Tent5b, Cabin1, Wfs1, Ilf2, 2610008E11Rik, Rere, Dmrt1,
Rab11b, Klf10, Cited2, Chchd2l2, Kdm7a, Cfap36, Pycr2, Ccdc85c, Usp5, Samd4b, Gmfg, Cdca3, Rpn2, Mroh8, Nfyc, Pacs2, Tet2, Ebag9, Zfand4, Frmd5, Fam222b, Gsto2, G2e3, Oip5, Nusap1,
H2bc13, H2ac13, Lypla1, Rpl36al, Mgat2, Fads1, Zfp750, Tent4b, Gramd4, Dnajb5, Ncoa2, Pcx, Sorbs1, Tmem156, Timd2, Srgap2, Fam72a, Elovl2, Dda1, Zfp513, Cep131, Glo1, Cyb5r1, Adcy9, Acot1,
Trim71, Fez1, C2cd4b, Pnpo, BC048403, Acot6, Akain1, Zfp706, Mxd1, Sel1l, Irgm1, Rnf26, Mvd, Derl3, H2bc6, H2aj, Hapstr1, Vps26b, Ncapd3, Etfrf1, Dnai7, Arf2, Zfp157, Prpf8, Ankrd40,
Hmgb1, Ptp4a3, Ppp1r10, Mrps18b, Eps8, Dyrk1a, Sin3a, H2ac25, Elac2, Top2b, Tmem170b, Stx5a, Mtus1, Ddx39a, Tex54, Psat1, Cyren, Apbb1, H2bc3, Gsr, Ccdc171, Cbl, Yju2b, Rnf170, Otub2,
Hook3, Frem2, 1700018B08Rik, Mcur1, Cep120, Ssbp4, Pdp2, Glcci1, R3hdm2, H2-Q9, H2-Q7, Mxd4, Hnrnpa1, Anks6, Acot5, Usp44, Nopchap1, Cdca7l, Nek6, Pex5l, Stk25, Atxn7l3, Cltc, Ppib, Ap2a2,
Dram2, Cept1, Lcmt2, Mapda, Pla2g7, Tpd52, Ift27, Calr, Inppl1, Fchsd2, Add1, Ltn1, Slc16a1, H3f4, Krt222, Zfp120, Rpain, Sort1, Gtpbp1, Cttnbp2nl, Selenos, Pde6d, Hgs, Cops7b, Arl16,
Spp1, Rtn1, Per3, Sertad2, Lcorl, Kcnc2, Traf7, Ggh, Slc39a14, Spx, Ccnj, Pcna, H2bc22, H2ac22, Mpzl1, Ddit3, Zfp143, Igfbp6, Wtip, Shld2, Map3k3, Lrba, Glud1, Cit, Mael,
Dusp14, Med30, Klhl32, Gtf3c6, Strn4, Fkrp, Spc25, Ptbp1, Ube2f, H2ax, Cyld, Zfyve28, Polr3b, Nanos3, Cfap99, Zmym2, Eps15, Capsl, Uchl5, Ro60, Rbpj, Phf14, Coxfa4, Tmem268, Tyk2,
Slc25a12, Syncrip, Ldlrad4, H3c3, Slc25a25, Ccar1, Sanbr, Eid1, Spred1, Ptma, F11r, Rap2a, Stat3, Arhgef10, Slc12a2, Calr4, Apba1, Ankrd11, Pin1, Cdkn2d, Ptpn1, Syvn1, Tprg1l, Nucks1, Btbd9,
Ttll5, Erg28, Ube2z, Slx1b, Rcor1, Casz1, Eif4g2, Rif1, Spats2, Dusp22, Gpr180, Cenpu, Zbtb2, Psma5, Phc1, Txndc16, Prmt3, Gpr137c, H2bc1, H2ac1, Fkbp14, Cetn3, Atp6v1c1, Zfp472, Map3k2,
Ccdc50, Pou2f1, Asb8, Rfwd3, Ptcd2, Mrps27, Stxbp5l, Mylpf, Wdr25, Wars1, Mybl1, Glrx2, Spring1, Rnft2, Zbtb9, Otud7a, Narf, Kansl3, Pcdh10, Mast2, Entpd4b, Entpd4, Srd5a3, Phkg2, Rpusd1,
Chtf18, Mthfs, Dbp, Sptan1, Tlr3, Fnbp4, Arrdc2, Pwwp2a, Ndufaf2, Gsk3b, Ubr5, Katnal2, Atp8b4, Ddx4, Snx18, Nr1d2, Rragc, Srsf4, Mphosph8, Ap1g1, Zyg11a, Scd2, Mterf2, Abca8b, Agfg2,
Cldn12, Zbtb12, Hlcs, Gpn1, Mon1b, Fbxo31, Tnrc18, Zranb1, Cdkl5, Cdk5r1, Xlr3b, Kbtbd2, Vps26c, Tspan9, Rbm33, A430033K04Rik, H3c7, Flot1, Mthfd2, Dhcr7, Stk11, Acat2, Naga, Homez, Sun3,
H2bc11, H2ac11, Gm11992, Cfap418, Cdkl2, Msantd4, Mapt, AW549877, Cenpf, Rps6ka5, Akap19, Lrrtm3, Txn1, Kras, Ppm1k, Arhgef12, Mcm5, Kdm2a, Hk2, Vezt, Nmt1, Fgd6, Zfp97, Ndufv2, Gjc1,
Smarca2, Scn7a, Atp6v1b2, Pals1, Cfap20, Sp3, Smad1, Ift46, Herpud1, Diaph3, Zbtb18, Ccnf, Hspa8, Anxa11, Pofut4, Atf7, Sfpq, Mrpl37, Cyb5rl, Usp22, Nf2, Cse1l, Vdac3, Nr2f6, Lgmn,
Atf7ip2, Sgpl1, Dcp2, Snx12, Tmem39a, Pogz, Hif3a, Slc2a8, Spry4, Pds5b, Dpf3, Zdhhc24, Vasp, Tomm70a, Gm38396, Actn3, Luc7l2, Slc25a19, Plcl1, Ddost, Ccnb2, Nuf2, Ctbp1, Yif1a, Ythdf2,
Gipc1, Clstn1, Gpr137b, Dennd2c, Tnrc6c, Sec62, Rab8a, Nrep, Dhx33, Chn1, H2bc8, H2ac8, Ubap2l, Rbm14, Natd1, Gm21992, Qtgal, B3galnt1, Ltap1, Polr1has, Polr1h, Kif1c, Inca1, H4c3, Nbr1,
Mtmr3, Brca1, Nup210, Ypel4, Prpf40a, Pcif1, Lsm6, Arl6ip6, Usf1, Psip1, Herpud2, Zfp268, Fam163b, Epb41l4b, Nup54, Mtor, Dnah1, Armc1, Ndrg4, Akap13, Abi2, Tuba3b, Slc9a9, Fetub, Nsf
